# propanoyl-CoA C-acyltransferase activity

Organism: Rattus norvegicus
Source: Gene Ontology annotations
Aspect: molecular function
Evidence codes: EXP inferred from experiment; IEA electronic annotation; ISO sequence orthology

Catalysis of the reaction: choloyl-CoA + propanoyl-CoA = 3alpha,7alpha,12alpha-trihydroxy-24-oxo-5beta-cholestan-26-oyl-CoA + CoA.

Genes annotated directly (2):
- Scp2 (sterol carrier protein 2): enables, EXP PMID:10706581; EXP PMID:9325339; EXP PMID:9553048; IEA; 1 more
- Podn (podocan): enables, IEA

Identifier: GO:0033814
Parent terms: is a acyltransferase activity, transferring groups other than amino-acyl groups
